Organism: Danio rerio
Source: FishEnrichr library GO Molecular Function 2018
Set type: genes annotated to a Gene Ontology molecular function

Genes (67):
- bub1 (BUB1 mitotic checkpoint serine/threonine kinase)
- tyro3 (TYRO3 protein tyrosine kinase)
- dapk2a (death associated protein kinase 2a)
- bsk146 (brain specific kinase 146)
- mast3b (microtubule associated serine/threonine kinase 3b)
- camk1a (calcium/calmodulin dependent protein kinase Ia)
- LOC568866 (serine/threonine-protein kinase pim-1-like)
- erbb3a (erb-b2 receptor tyrosine kinase 3a)
- mast1a (microtubule associated serine/threonine kinase 1a)
- si:ch211-152f23
- csf1rb (colony stimulating factor 1 receptor, b)
- sbk3 (SH3 domain binding kinase family, member 3)
- stk3 (serine/threonine kinase 3 (STE20 homolog, yeast))
- ephb6 (eph receptor B6)
- sgk2b (serum/glucocorticoid regulated kinase 2b)
- snrka (SNF related kinase a)
- map3k22 (mitogen-activated protein kinase kinase kinase 22)
- map2k2b (mitogen-activated protein kinase kinase 2b)
- si:ch1073-526c11
- si:ch211-122l14
- phkg1b (phosphorylase kinase, gamma 1b (muscle))
- wee2 (WEE2 oocyte meiosis inhibiting kinase)
- erbb3b (erb-b2 receptor tyrosine kinase 3b)
- ttbk2a (tau tubulin kinase 2a)
- ntrk1 (neurotrophic tyrosine kinase, receptor, type 1)
- si:ch73-374l24
- map3k19 (mitogen-activated protein kinase kinase kinase 19)
- mst1rb (macrophage stimulating 1 receptor b)
- pink1 (PTEN induced kinase 1)
- fgfr1b (fibroblast growth factor receptor 1b)
- fgfr1a (fibroblast growth factor receptor 1a)
- pdgfra (platelet-derived growth factor receptor, alpha polypeptide)
- runx1t1 (RUNX1 partner transcriptional co-repressor 1)
- LOC100333446 (serine/threonine-protein kinase pim-2-like)
- si:ch211-195b13
- erbb4b (erb-b2 receptor tyrosine kinase 4b)
- ddr2b (discoidin domain receptor tyrosine kinase 2b)
- pdik1l (PDLIM1 interacting kinase 1 like)
- map3k21 (mitogen-activated protein kinase kinase kinase 21)
- si:dkeyp-26a9
- csf1ra (colony stimulating factor 1 receptor, a)
- stk11 (serine/threonine kinase 11)
- ddr2l (discoidin domain receptor family, member 2, like)
- si:ch73-40a2
- map2k4b (mitogen-activated protein kinase kinase 4b)
- map3k15 (mitogen-activated protein kinase kinase kinase 15)
- dapk2b (death associated protein kinase 2b)
- map2k2a (mitogen-activated protein kinase kinase 2a)
- map2k4a (mitogen-activated protein kinase kinase 4a)
- camk1b (calcium/calmodulin dependent protein kinase Ib)
- erbb4a (erb-b2 receptor tyrosine kinase 4a)
- mst1ra (macrophage stimulating 1 receptor a)
- pak6b (p21 protein (Cdc42/Rac)-activated kinase 6b)
- ephb3
- snrkb (SNF related kinase b)
- pik3r4 (phosphoinositide-3-kinase, regulatory subunit 4)
- hunk (hormonally up-regulated Neu-associated kinase)
- sgk2a (serum/glucocorticoid regulated kinase 2a)
- map3k10 (mitogen-activated protein kinase kinase kinase 10)
- map3k12 (mitogen-activated protein kinase kinase kinase 12)
- si:ch211-63o20
- stk10 (serine/threonine kinase 10)
- ilk (integrin linked kinase)
- obscna (obscurin, cytoskeletal calmodulin and titin-interacting RhoGEF a)
- ttbk2b (tau tubulin kinase 2b)
- ephb1 (EPH receptor B1)
- ddr2a (discoidin domain receptor tyrosine kinase 2a)

Gene set: si:dkey-16p21
